PMC7933820-EMMM-13-e13257-s006.xlsx-LCC LRRK2 Vs LRRK2--Gene Names LRRK2
Homo sapiens, Enrichr library Rummagene kinases

Study: PMC7933820
Set type: gene sets mined from supplementary tables of open-access papers
Resource: https://rummagene.com/

Genes (108):
- ALPI (alkaline phosphatase, intestinal)
- CTBS (chitobiase)
- TMEM192 (transmembrane protein 192)
- TFF3 (trefoil factor 3)
- NHLRC3 (NHL repeat containing 3)
- HEXA (hexosaminidase subunit alpha)
- IDS (iduronate 2-sulfatase)
- HEXB (hexosaminidase subunit beta)
- LAMP1 (lysosome associated membrane protein 1)
- PSAP (prosaposin)
- DNASE2 (deoxyribonuclease 2, lysosomal)
- GNS (glucosamine (N-acetyl)-6-sulfatase)
- GALC (galactosylceramidase)
- LAMTOR1 (late endosomal/lysosomal adaptor, MAPK and MTOR activator 1)
- ARSA (arylsulfatase A)
- NID2 (nidogen 2)
- GP6 (glycoprotein VI platelet)
- ARHGEF38 (Rho guanine nucleotide exchange factor 38)
- GM2A (ganglioside GM2 activator)
- CTSC (cathepsin C)
- SLIT3 (slit guidance ligand 3)
- FTL (ferritin light chain)
- GATM (glycine amidinotransferase)
- COL6A1 (collagen type VI alpha 1 chain)
- DPP7 (dipeptidyl peptidase 7)
- HUWE1 (HECT, UBA and WWE domain containing E3 ubiquitin protein ligase 1)
- ENPP6 (ectonucleotide pyrophosphatase/phosphodiesterase 6)
- ANPEP (alanyl aminopeptidase, membrane)
- GAA (alpha glucosidase)
- GLB1 (galactosidase beta 1)
- PLA2G15 (phospholipase A2 group XV)
- NAT8 (N-acetyltransferase 8 (putative))
- IFI30 (IFI30 lysosomal thiol reductase)
- NCSTN (nicastrin)
- ENPP4 (ectonucleotide pyrophosphatase/phosphodiesterase 4)
- ITIH4 (inter-alpha-trypsin inhibitor heavy chain 4)
- MAN2B1 (mannosidase alpha class 2B member 1)
- RTN4R (reticulon 4 receptor)
- MME (membrane metalloendopeptidase)
- GGH (gamma-glutamyl hydrolase)
- GLUL (glutamate-ammonia ligase)
- GRN (granulin precursor)
- ENPEP (glutamyl aminopeptidase)
- AIF1L (allograft inflammatory factor 1 like)
- EPHB6 (EPH receptor B6)
- SOD1 (superoxide dismutase 1)
- NAT8B (N-acetyltransferase 8B (putative, gene/pseudogene))
- NAPSA (napsin A aspartic peptidase)
- CPQ (carboxypeptidase Q)
- RNF13 (ring finger protein 13)
- EPDR1 (ependymin related 1)
- ELAC2 (elaC ribonuclease Z 2)
- SMPDL3A (sphingomyelin phosphodiesterase acid like 3A)
- PXDN (peroxidasin)
- SMPD1 (sphingomyelin phosphodiesterase 1)
- PKM (pyruvate kinase M1/2)
- SIAE (sialic acid acetylesterase)
- SGSH (N-sulfoglucosamine sulfohydrolase)
- FLOT1 (flotillin 1)
- IGFBP2 (insulin like growth factor binding protein 2)
- TM7SF3 (transmembrane 7 superfamily member 3)
- GDPD3 (glycerophosphodiester phosphodiesterase domain containing 3)
- QPRT (quinolinate phosphoribosyltransferase)
- NAGLU (N-acetyl-alpha-glucosaminidase)
- CTSS (cathepsin S)
- ATP6AP2 (ATPase H+ transporting accessory protein 2)
- HSP90B1 (heat shock protein 90 beta family member 1)
- CTSV (cathepsin V)
- CTSH (cathepsin H)
- NAGA (alpha-N-acetylgalactosaminidase)
- MT2A (metallothionein 2A)
- GPNMB (glycoprotein nmb)
- SELENBP1 (selenium binding protein 1)
- PLBD2 (phospholipase B domain containing 2)
- FGL2 (fibrinogen like 2)
- SYPL1 (synaptophysin like 1)
- CTSL (cathepsin L)
- TMEM106B (transmembrane protein 106B)
- LEAP2 (liver enriched antimicrobial peptide 2)
- S100A2 (S100 calcium binding protein A2)
- STOM (stomatin)
- RETN (resistin)
- B4GAT1 (beta-1,4-glucuronyltransferase 1)
- SLC3A1 (solute carrier family 3 member 1)
- CTSB (cathepsin B)
- SLC25A3 (solute carrier family 25 member 3)
- RAB29 (RAB29, member RAS oncogene family)
- SPPL2A (signal peptide peptidase like 2A)
- WFDC2 (WAP four-disulfide core domain 2)
- ALPG (alkaline phosphatase, germ cell)
- HSP90B2P (heat shock protein 90 beta family member 2, pseudogene)
- PCYOX1 (prenylcysteine oxidase 1)
- LYPD6B (LY6/PLAUR domain containing 6B)
- S100A6 (S100 calcium binding protein A6)
- MT1X (metallothionein 1X)
- FUCA1 (alpha-L-fucosidase 1)
- CTSA (cathepsin A)
- RNF167 (ring finger protein 167)
- AGA (aspartylglucosaminidase)
- VDAC2 (voltage dependent anion channel 2)
- LAMP2 (lysosome associated membrane protein 2)
- LGALS3BP (galectin 3 binding protein)
- MGAM (maltase-glucoamylase)
- FTH1 (ferritin heavy chain 1)
- RNASET2 (ribonuclease T2)
- ALPP (alkaline phosphatase, placental)
- TUBA4A (tubulin alpha 4a)
- PRDX3 (peroxiredoxin 3)
